# steroid biosynthetic process (GO:0006694)

Organism: Caenorhabditis elegans
Source: WormEnrichr library Coexpression Predicted GO Biological Process 2018
Set type: genes predicted for the term from their co-expression with genes already linked to it

Genes (132):
abch-1, acl-12, aex-5, arl-3, art-1, arx-3, atf-4, atp-3, atp-5, B0205.4, bli-5, bus-17, bus-18, C17C3.1, C26C6.9, C27F2.4, C29F7.3, C55A6.7, cap-2, cav-2, cbl-1, cdc-73, cdf-2, ced-6, ceh-22,
ceh-37, cki-1, clec-218, cln-3.1, cls-1, cox-5A, cox-5B, cox-7C, cpz-1, decr-1.1, dhs-21, E04F6.4, ech-4, ech-6, ech-8, elo-5, emre-1, ergi-3, F09C8.1, F14B6.6, F21G4.1, F25H9.7, F45H10.2, F52B11.2, F54E7.9,
fkb-1, flh-2, fnta-1, frh-1, gba-4, gnrr-2, gpa-17, gst-42, hadb-1, hlh-13, hlh-6, iff-2, isp-1, K08D8.5, lec-8, let-381, lgc-54, lgmn-1, lig-4, lin-26, lin-40, lipl-5, lpr-1, lpr-4, lpr-6,
lsm-3, ltah-1.1, maea-1, maoc-1, mecr-2, mig-17, mksr-1, mksr-2, nhr-8, nhx-5, nmgp-1, nuc-1, osm-6, pct-1, pfut-1, plpp-1.2, pqm-1, prx-14, R07E3.4, R08D7.7, R09F10.1, rer-1, rft-1, rib-2, sdhb-1,
sec-11, sec-12, sek-3, sgk-1, sgn-1, slc-25A10, snr-1, snr-7, spcs-1, spp-2, srh-127, srp-1, srp-8, sucl-1, sym-2, T06C12.12, T07A9.12, T09F5.1, T23G11.7, tbx-2, tmed-4, tmem-231, tram-1, ttm-5, vps-25,
W02B12.1, W09D10.5, W09G3.8, Y105C5A.24, Y40H7A.10, Y54G11A.9, ZK792.7
